Organism: Homo sapiens
Source: miEAA, GO Annotations indirect mature

microRNAs (30):
hsa-miR-122-5p, hsa-miR-92a-3p, hsa-miR-320a-3p, hsa-miR-4517, hsa-miR-223-5p, hsa-miR-1277-5p, hsa-miR-3065-5p, hsa-miR-190a-3p, hsa-miR-6867-5p, hsa-miR-7-2-3p, hsa-miR-1257, hsa-miR-148b-3p, hsa-miR-5579-5p, hsa-miR-9-5p, hsa-miR-92b-3p, hsa-miR-5688, hsa-miR-5011-5p, hsa-miR-32-5p, hsa-miR-3924, hsa-miR-5580-3p, hsa-miR-4501, hsa-miR-495-3p, hsa-miR-567, hsa-miR-511-3p, hsa-miR-493-5p,
hsa-miR-7-1-3p, hsa-miR-335-5p, hsa-miR-5583-3p, hsa-miR-3529-3p, hsa-miR-297

microRNA set: elastin biosynthetic process (GO:0051542)
